TG(20:3n6/16:1(9Z)/22:6(4Z,7Z,10Z,13Z,16Z,19Z))
Homo sapiens, Harmonizome dataset HMDB Metabolites of Enzymes

Link: http://www.hmdb.ca/metabolites/HMDB53759
Set type: metabolite
Association: protein-metabolite associations by manual literature curation
Measurement: association by literature curation

Genes (34):
PNLIPRP1, LIPF, CPT2, MOGAT2, PNLIP, DGAT1, MOGAT1, MGLL, MOGAT3, APOA1, LIPC, CPT1A, APOC3, LIPG, PNLIPRP2, P4HB, APOB, MTTP, CEL, PNPLA3, CD36, LIPE, PLB1, APOA5, CES1,
LIPA, CETP, SLC27A1, PNPLA4, CPT1B, DGAT2, APOE, APOA4, LPL
